# AVE-8677

Organism: Homo sapiens
Source: Probes & Drugs

Targets (4):
- MAPK11 (mitogen-activated protein kinase 11): biochemical pActivity 8.7
- MAPK12 (mitogen-activated protein kinase 12): biochemical pActivity 8.7
- MAPK13 (mitogen-activated protein kinase 13): biochemical pActivity 8.7
- MAPK14 (mitogen-activated protein kinase 14): biochemical pActivity 8.7
